GO term: CDP-choline pathway
Species: Danio rerio
Database: Gene Ontology annotations
Description: The phosphatidylcholine biosynthetic process that begins with the phosphorylation of choline and ends with the combination of CDP-choline with diacylglycerol to form phosphatidylcholine.
Identifier: GO:0006657
Synonyms: Kennedy pathway; phosphatidylcholine biosynthesis from choline
Parent terms: is a phosphatidylcholine biosynthetic process
Aspect: biological process
Evidence codes: IBA biological aspect of ancestor; IEA electronic annotation

Genes annotated directly (2):
- chka (choline kinase alpha): involved in, IBA
- pcyt1bb (phosphate cytidylyltransferase 1B, choline b): involved in, IEA
